Organism: Mus musculus
Source: Enrichr library CellMarker 2024
Set type: marker genes of a cell type
Resource: http://bio-bigdata.hrbmu.edu.cn/CellMarker/

Genes (27):
Wnk1, Papss1, Oxct1, Trpm6, Mlana, Slc12a3, Tfrc, Slc16a7, Larp1b, Sgms2, Pcolce, Emx1, Plekho1, Kcng1, Uroc1, Cdc42ep3, Cwh43, Gfra1, Mb, Fetub, Lhx1, Tsc22d2, Wnk4, Calb1, Sgca,
Pgam2, Trpm7

Set: Distal Convoluted Tubular Cell Kidney Mouse
